# De Sanctis-Cacchione syndrome

Organism: Rattus norvegicus
Source: Rat Genome Database disease ontology annotations
Evidence codes: ISO sequence orthology

A xeroderma pigmentosum characterized by xeroderma pigmentosum, short stature, intellectual disabilities, and progressive neurologic degeneration.

Genes annotated directly (1):
- Ercc6 (ERCC excision repair 6, chromatin remodeling factor): ISO from OMIM; ISO from ClinVar PMID:10447254; ISO from CTD PMID:10767341

Identifier: DOID:0112158
Synonyms: Desanctis-Cacchione Syndrome; xeroderma pigmentosum, mental deficiency, dwarfism, and gonadal hypoplasia; xeroderma pigmentosum with neurologic manifestation; xerodermic idiocy of de Sanctis and Cacchione
Parent terms: is a xeroderma pigmentosum; is a intellectual disability; is a hypogonadism; is a Dwarfism
